hsa04370 VEGF signaling pathway
Homo sapiens, miEAA, miRWalk Pathways mature

microRNAs (145):
- hsa-let-7a-5p
- hsa-let-7b-5p
- hsa-let-7c-5p
- hsa-let-7e-5p
- hsa-let-7g-5p
- hsa-miR-1-3p
- hsa-miR-100-5p
- hsa-miR-101-3p
- hsa-miR-106a-5p
- hsa-miR-106b-5p
- hsa-miR-107
- hsa-miR-10a-5p
- hsa-miR-10b-5p
- hsa-miR-122-5p
- hsa-miR-1229-3p
- hsa-miR-124-3p
- hsa-miR-125a-5p
- hsa-miR-125b-5p
- hsa-miR-126-3p
- hsa-miR-128-3p
- hsa-miR-1296-5p
- hsa-miR-132-3p
- hsa-miR-133a-3p
- hsa-miR-134-5p
- hsa-miR-137-3p
- hsa-miR-138-5p
- hsa-miR-140-5p
- hsa-miR-141-3p
- hsa-miR-142-3p
- hsa-miR-143-3p
- hsa-miR-145-5p
- hsa-miR-146b-5p
- hsa-miR-147a
- hsa-miR-148b-3p
- hsa-miR-149-3p
- hsa-miR-149-5p
- hsa-miR-150-5p
- hsa-miR-155-5p
- hsa-miR-15a-5p
- hsa-miR-15b-5p
- hsa-miR-16-5p
- hsa-miR-17-3p
- hsa-miR-17-5p
- hsa-miR-181a-5p
- hsa-miR-181c-5p
- hsa-miR-181d-5p
- hsa-miR-183-5p
- hsa-miR-184
- hsa-miR-185-5p
- hsa-miR-186-5p
- hsa-miR-18a-3p
- hsa-miR-1908-5p
- hsa-miR-1914-3p
- hsa-miR-193a-3p
- hsa-miR-193b-3p
- hsa-miR-194-5p
- hsa-miR-195-5p
- hsa-miR-199a-3p
- hsa-miR-19b-1-5p
- hsa-miR-200a-3p
- hsa-miR-200b-3p
- hsa-miR-200c-3p
- hsa-miR-205-5p
- hsa-miR-20a-5p
- hsa-miR-20b-5p
- hsa-miR-21-5p
- hsa-miR-216a-5p
- hsa-miR-217-5p
- hsa-miR-221-3p
- hsa-miR-224-5p
- hsa-miR-23b-3p
- hsa-miR-24-2-5p
- hsa-miR-24-3p
- hsa-miR-26a-5p
- hsa-miR-26b-5p
- hsa-miR-28-5p
- hsa-miR-296-3p
- hsa-miR-29a-3p
- hsa-miR-29b-3p
- hsa-miR-29c-3p
- hsa-miR-302a-3p
- hsa-miR-302b-3p
- hsa-miR-302c-3p
- hsa-miR-302d-3p
- hsa-miR-30a-5p
- hsa-miR-30c-2-3p
- hsa-miR-30c-5p
- hsa-miR-31-5p
- hsa-miR-320a-3p
- hsa-miR-320b
- hsa-miR-324-3p
- hsa-miR-324-5p
- hsa-miR-330-3p
- hsa-miR-330-5p
- hsa-miR-331-3p
- hsa-miR-335-5p
- hsa-miR-338-3p
- hsa-miR-33a-5p
- hsa-miR-346
- hsa-miR-34a-5p
- hsa-miR-34b-3p
- hsa-miR-34b-5p
- hsa-miR-361-3p
- hsa-miR-361-5p
- hsa-miR-372-3p
- hsa-miR-373-3p
- hsa-miR-375-3p
- hsa-miR-376a-3p
- hsa-miR-378a-3p
- hsa-miR-383-5p
- hsa-miR-3934-5p
- hsa-miR-423-3p
- hsa-miR-424-5p
- hsa-miR-449c-5p
- hsa-miR-451a
- hsa-miR-483-5p
- hsa-miR-484
- hsa-miR-497-5p
- hsa-miR-503-5p
- hsa-miR-504-5p
- hsa-miR-505-3p
- hsa-miR-519d-3p
- hsa-miR-520g-3p
- hsa-miR-520h
- hsa-miR-532-3p
- hsa-miR-608
- hsa-miR-615-3p
- hsa-miR-622
- hsa-miR-652-3p
- hsa-miR-7-5p
- hsa-miR-708-5p
- hsa-miR-744-3p
- hsa-miR-744-5p
- hsa-miR-766-3p
- hsa-miR-769-5p
- hsa-miR-877-3p
- hsa-miR-877-5p
- hsa-miR-9-5p
- hsa-miR-92a-3p
- hsa-miR-92b-3p
- hsa-miR-93-3p
- hsa-miR-93-5p
- hsa-miR-96-5p
- hsa-miR-98-5p
- hsa-miR-99a-5p
